threonine deaminase activity
Canis lupus familiaris, Gene Ontology annotations

Catalysis of the reaction: L-threonine = 2-oxobutanoate + NH4.

Identifier: GO:0004794
Synonyms: L-threonine ammonia-lyase (2-oxobutanoate-forming); L-threonine ammonia-lyase activity; L-threonine deaminase activity; L-threonine dehydratase activity; threonine dehydrase activity
Parent terms: is a ammonia-lyase activity
Aspect: molecular function
Evidence codes: IBA biological aspect of ancestor; IEA electronic annotation

Genes annotated directly (2):
- SDS (serine dehydratase): enables, IEA; IBA
- SDSL (serine dehydratase like): enables, IEA
